# TG(20:4(5Z,8Z,11Z,14Z)/22:5(7Z,10Z,13Z,16Z,19Z)/22:6(4Z,7Z,10Z,13Z,16Z,19Z))

Organism: Homo sapiens
Source: Harmonizome dataset HMDB Metabolites of Enzymes
Set type: metabolite
Association: protein-metabolite associations by manual literature curation
Measurement: association by literature curation

Genes (34):
- PNLIP (pancreatic lipase)
- SLC27A1 (solute carrier family 27 member 1)
- PNPLA3 (patatin like domain 3, 1-acylglycerol-3-phosphate O-acyltransferase)
- APOA1 (apolipoprotein A1)
- LIPF (lipase F, gastric type)
- APOC3 (apolipoprotein C3)
- LPL (lipoprotein lipase)
- LIPC (lipase C, hepatic type)
- CETP (cholesteryl ester transfer protein)
- PNLIPRP2 (pancreatic lipase related protein 2 (gene/pseudogene))
- CES1 (carboxylesterase 1)
- MOGAT3 (monoacylglycerol O-acyltransferase 3)
- APOB (apolipoprotein B)
- P4HB (prolyl 4-hydroxylase subunit beta)
- MGLL (monoglyceride lipase)
- PNLIPRP1 (pancreatic lipase related protein 1)
- LIPA (lipase A, lysosomal acid type)
- DGAT2 (diacylglycerol O-acyltransferase 2)
- CEL (carboxyl ester lipase)
- CPT2 (carnitine palmitoyltransferase 2)
- DGAT1 (diacylglycerol O-acyltransferase 1)
- PLB1 (phospholipase B1)
- CD36 (CD36 molecule (CD36 blood group))
- CPT1A (carnitine palmitoyltransferase 1A)
- LIPE (lipase E, hormone sensitive type)
- APOA4 (apolipoprotein A4)
- MOGAT1 (monoacylglycerol O-acyltransferase 1)
- PNPLA4 (patatin like domain 4, phospholipase and triacylglycerol lipase)
- MTTP (microsomal triglyceride transfer protein)
- LIPG (lipase G, endothelial type)
- MOGAT2 (monoacylglycerol O-acyltransferase 2)
- APOE (apolipoprotein E)
- CPT1B (carnitine palmitoyltransferase 1B)
- APOA5 (apolipoprotein A5)

Link: http://www.hmdb.ca/metabolites/HMDB54318
